Organism: Homo sapiens
Source: ChEA3 tissue library, lung
Content: genes co-expressed with the factor in samples of this tissue

Co-expressed genes (300):
CYP2AB1P, HNRNPA1P56, BPIFA3, CTD-3131K8.1, EQTN, CTA-313A17.3, ARL5AP4, RP11-8P13.1, RP11-224O19.5, RP11-304C16.3, RP3-452M16.1, RP11-736I10.2, RP11-93O14.1, ACTR3P2, RP11-478C6.4, RP11-275I14.2, EEF1B2P5, TUBAP4, CTD-2224J9.4, C12orf71, PABPN1L, EDDM3DP, YWHAZP7, ATP8A2P3, OR6M1,
PKMP4, RP11-289K10.1, TMSB10P2, RP4-533D7.3, SHLD2P2, RPL21P38, NTAN1P2, AC069063.2, OR7A17, MMP21, SFT2D3, AC007563.4, HMGN2P9, RPS15AP5, ARMH3, CHMP6, CTB-2L9.1, YWHAEP5, SPDYE17, AC008065.1, RP11-57G10.1, PTGES3P3, RP11-466F5.4, MTMR14, AF224669.3,
PRAMENP, RP11-480N24.4, AC004980.9, RP11-343H5.4, RP11-536P16.5, FRG2C, G6PC1, RPS27P25, RP1-181J22.1, RP11-613H2.2, RP3-323K23.3, CTC-360J11.4, F8A2, RP11-269M20.1, AC104451.2, RPL21P110, RPL10P14, RP11-85G20.1, RP11-175B9.2, RP1-152L7.9, HLA-DRB2, SCFD2, RP11-734E19.1, RP11-283C24.2, MT1H,
RP11-152C15.1, CH17-264B6.4, LRRC37A7P, RP5-1174J21.2, GAPDHP23, RPL21P24, UNC93B6, C9orf153, RP11-597D13.7, CCDC74BP1, RPL9P3, HMGN2P4, RP11-192C21.1, AP001052.1, PPP1R3E, KRT17P4, GAPDHP31, RPS4XP11, YWHAZP2, MORF4L1P1, AC017079.4, RP5-882O7.4, HNRNPKP1, AC104389.32, NTAN1,
FTLP5, DEPDC4, ZNF17, RP1-22N22.1, RP11-120J4.1, PPP1R2B, CFAP95, POU3F1, FTH1P7, CDK4P1, AL022397.1, RP11-407P2.1, SPDYE3, RPL23AP37, CELA2A, PMS2P5, CLIC1P1, MON1A, RPL9P25, RP11-136I14.3, AC104634.3, CTD-2349B8.1, PRDM12, RP11-129B9.1, ALDOAP1,
PELI3, RP11-451M19.2, FTH1P16, KRT26, CTB-159G17.3, IRGM, NMRK1, TGFBR3L, SNTG2, FTH1P8, RP11-529H20.3, NPB, P2RX3, SC22CB-1E7.1, FTH1P23, RP11-365F18.1, DCK, RP11-9D8.1, LA16C-17H1.3, HLA-U, ARHGAP42P4, FTH1P20, VMA22, RP11-481E4.1, DYNLL1P3,
CTD-2014B16.2, GPR132, CLK4, AP000687.1, H3P36, RP11-302F12.1, RPL21P44, SWI5, RWDD1, HNRNPKP4, RP11-209M4.1, GPR108, FTH1P15, RP11-516A11.1, FTH1P1, RP11-193E15.4, RP11-415K20.1, RP11-112N19.2, CTD-2313J17.3, RP11-140L24.3, GPD2, RPL21P18, FTH1P21, FTLP2, CTD-3236F5.1,
RP11-266L9.4, PRKCB, PTGES3L-AARSD1, GVQW1, RPL21P120, ARL14EP, TPT1P4, EEF1DP1, MESP2, NOL3, PYGM, GOLGA7, CH17-12M21.1, AC007679.1, RP11-216N14.7, GAPDHP25, CTD-2301A4.3, GAPDHP74, OAZ1, SLC25A41, TRGJP2, AC092155.1, RP11-500M8.7, PSMB8, PARVB,
LDHAP3, PSMD10P2, TUBA5P, RP11-73B8.1, TRAV39, NINJ1, ADAMTS13, RP11-762H8.2, FTH1P12, SUPT20HL1, RP11-734J24.1, IQCF3, TMEM50A, RP3-340B19.2, PMS2P9, RP11-234B24.6, RSU1P2, CH17-258A22.4, EEF1A1P2, FCER1G, RP11-114H23.3, OLA1P2, TRGV10, RP11-267J23.1, MARCHF2,
MFSD6, GMFG, LSM1, ACTBP2, HDDC3, AL691477.1, SLC66A3, GAPDHP1, FERMT3, YIF1B, RPL21P28, AC002075.4, RP11-30K9.1, HMGN2P17, P2RX7, CTD-2192J16.15, RP11-69L16.5, EIF1B, RP3-499B10.3, LY6G5C, RP3-393E18.1, STXBP2, DECR1, FTLP14, GPSM3,
TMEM91, NANOGNB, ACTBP8, SCN11A, PPP1R14A, KRT8P24, RP11-144L1.8, CD300LG, NDUFAF3, MPP1, KCNIP3, HNRNPA1P40, SCIMP, ICAM2, PSTPIP2, HNRNPA1P21, DUSP28, TM6SF1, MTRNR2L7, CLEC17A, FTH1P10, MAP1LC3B2, ABTB1, TBXAS1, BCKDK,
C18orf32, CLEC12A, SH3BGRL3, MAP4K2, MFSD2B, H3P6, PPP1R11, BTK, MTLN, AC006386.1, AC012005.1, GMPR, KIAA0513, SEPTIN4, MROH2A, P2RX1, RP11-578F21.9, ZNF175, DOK1, TMEM204, CD226, IFI30, ACTG1P14, RP11-941H19.1, RPL39P5

Transcription factor: LYL1 (LYL1 basic helix-loop-helix family member)
